# temperature homeostasis

Organism: Homo sapiens
Source: Gene Ontology annotations
Aspect: biological process
Evidence codes: IBA biological aspect of ancestor; IEA electronic annotation; ISS sequence or structural similarity; TAS traceable author statement

A homeostatic process in which an organism modulates its internal body temperature.

Genes annotated directly (4):
- PPARGC1A (PPARG coactivator 1 alpha): involved in, TAS PMID:1258810
- DNAJC28 (DnaJ heat shock protein family (Hsp40) member C28): involved in, IBA
- FOXO1 (forkhead box O1): involved in, ISS PMID:22510882
- HCRT (hypocretin neuropeptide precursor): involved in, IBA; IEA

Genes annotated directly: involved in, ISS; IEA (5):
TRPM2, NAPEPLD, MC5R, CIDEA, ACADVL

Genes annotated directly: involved in, ISS (4):
- ACADL (acyl-CoA dehydrogenase long chain)
- DRD2 (dopamine receptor D2)
- NOD2 (nucleotide binding oligomerization domain containing 2)
- STAT3 (signal transducer and activator of transcription 3)

Genes annotated directly: involved in, IEA (7):
NTSR1 GRM5 NMU SQSTM1 FTO HTR2A ADORA1

Further genes annotated to more specific terms (27):
NR1D1, UCP3, SCT, PM20D1, CKB, EGR1, ADISSP, SLC25A4, BMP8A, HNRNPU, MIMS1, UCP1, TRPV4, MC3R, ALPL, SCTR, OMA1, ZBTB7B, TNFRSF11A, CLMB, THADA, SLC25A5, APPL2, SORL1, UCP2,
CLSTN3, S100B

Identifier: GO:0001659
Synonyms: thermoregulation
Parent terms: is a multicellular organismal-level homeostasis
Child terms with annotated genes: homoiothermy (1); circadian temperature homeostasis (3); adaptive thermogenesis (23)
